# phosphatidylinositol-3,5-bisphosphate binding

Organism: Canis lupus familiaris
Source: Gene Ontology annotations
Aspect: molecular function
Evidence codes: IBA biological aspect of ancestor; IEA electronic annotation

Binding to phosphatidylinositol-3,5-bisphosphate, a derivative of phosphatidylinositol in which the inositol ring is phosphorylated at the 3' and 5' positions.

Genes annotated directly: enables, IEA (15):
ATP13A2, CLVS1, CLVS2, GBF1, HIP1, HIP1R, JPH2, PHLDA3, PLA2G4E, RAG2, RS1, SH3PXD2B, SNX14, TPCN1, TPCN2

Genes annotated directly: enables, IBA; IEA (6):
- PLEKHA4 (pleckstrin homology domain containing A4)
- PLEKHA5 (pleckstrin homology domain containing A5)
- SESTD1 (SEC14 and spectrin domain containing 1)
- WDR45B (WD repeat domain 45B)
- WIPI1 (WD repeat domain, phosphoinositide interacting 1)
- WIPI2 (WD repeat domain, phosphoinositide interacting 2)

Identifier: GO:0080025
Synonyms: PtdIns(3,5)P2 binding
Parent terms: is a phosphatidylinositol phosphate binding; is a phosphatidylinositol bisphosphate binding
